# prolactin secretion

Organism: Canis lupus familiaris
Source: Gene Ontology annotations
Aspect: biological process
Evidence codes: ISS sequence or structural similarity

The regulated release of prolactin, a peptide hormone that stimulates lactation, from secretory granules in the anterior pituitary.

Genes annotated directly (1):
- VIP (vasoactive intestinal peptide): involved in, ISS

Identifier: GO:0070459
Parent terms: is a protein secretion; is a peptide hormone secretion
